Set: Renal pelvis and ureter transitional cell cancer
Species: Homo sapiens
Database: Enrichr library Rare Diseases GeneRIF Gene Lists
Set type: genes associated with a disease
Resource: https://www.ncbi.nlm.nih.gov/gene/about-generif

Genes (9):
LEPR, TERT, FGFR3, ANLN, MKI67, MSH2, HIF1A, TP53, ERBB2
